# intrauterine growth restriction-short stature-early adult-onset diabetes syndrome

Organism: Homo sapiens
Source: GenCC gene-disease validity submissions

Genes (1):
- CDKN1C (cyclin dependent kinase inhibitor 1C): supportive (autosomal dominant, Orphanet) PMID:25057881

Identifier: MONDO:0018573
